Disease: lethal restrictive dermopathy
Species: Homo sapiens
Database: GenCC gene-disease validity submissions
Identifier: MONDO:0010143

Genes (2):
- LMNA (lamin A/C): supportive (autosomal dominant, Orphanet) PMID:18470519 PMID:19020898
- ZMPSTE24 (zinc metallopeptidase STE24): strong (autosomal recessive, Ambry Genetics); definitive (autosomal recessive, ClinGen) PMID:11923874 PMID:16297189; supportive (autosomal dominant, Orphanet) PMID:18470519 PMID:19020898
